increased osteoma incidence
Mus musculus, Mouse Genome Informatics, Mammalian Phenotype annotations of single-gene genotypes

greater than the expected number of benign neoplasms derived from lamellar bone, in a specific population in a given time period

Identifier: MP:0010313
Parent terms: is a increased skeletal tumor incidence

Genes whose perturbation gives this phenotype (3):
- Apc (APC, WNT signaling pathway regulator): Apc<M1Tno>/Apc<+> PMID:23551873
- Cibar1 (CBY1 interacting BAR domain containing 1): Cibar1<tm1b(KOMP)Wtsi>/Cibar1<tm1b(KOMP)Wtsi> PMID:30395363
- Nf2 (neurofibromin 2): Nf2<tm1Gth>/Nf2<+> PMID:10887156; Nf2<tm2.1Gth>/Nf2<+> PMID:10887156
